Organism: Homo sapiens
Source: ChEA3 tissue library, breast
Content: genes co-expressed with the factor in samples of this tissue

Co-expressed genes (300):
SKOR2, FEZF2, HS3ST4, RP11-428O23.1, AC093166.2, RP4-562J12.1, DAGLB, RP1-159M24.1, RP11-344N17.6, RP11-20P5.2, DPEP3, CLRN2, GAPDHP45, SLC25A36P1, OR2P1P, OR51S1, U51561.1, OR7A18P, IMP3P1, POM121L10P, CICP7, FGFR3P1, ACTL7B, AC068831.12, IZUMO1R,
RPSAP34, CTD-2555K7.3, AC114814.2, DMRTB1, RP5-998G20.1, DUSP8P2, RP11-345P4.11, MTND2P17, C10orf62, SHC1P1, ACNATP, NPAP1P6, KRT8P19, ADAMTSL1, R3HDM4, RP1-169K13.3, OR10H1, AC138035.3, NYX, RPSAP66, MRPS21P2, TMEM17, SPMAP1, PEAK3, PHOX2B,
GNAT1, GLUD1P3, AC002523.1, AC097523.1, GYG1P1, ECM1P2, PURA, FGF6, LA16C-60H5.7, LGI3, KRT74, MARK2P17, DRD3, UGT2A2, OR4A4P, ZNF555, IL17B, LY6L, SLC4A9, FATE1, CAPZA3, ZFHX3, OR2L1P, IFNLR1, BMS1P8,
AC062016.2, NUS1P3, OR4B1, AC104131.1, AC006022.4, CH507-236L23.5, RP11-548K12.7, DMC1, UBBP3, RP11-963H1.1, TAAR2, RPL34P29, RP13-672B3.5, KRTAP10-3, RP11-351O2.2, SPATA31F2P, RP11-570J4.2, IFNA10, SERPINA2, CTDP1, PLPP4, BCAR1P2, POU5F1P6, GLTPD2, GGTA2P,
RP11-420L9.2, RPL12P20, RP11-424C20.2, OR4G4P, TAS1R2, OR6J1, LHFPL1, KRT27, CDC5L, AC006130.4, KRTAP5-5, KRTAP4-5, RP11-548K12.6, AC111200.7, GAPDHP23, LCN9, AF238378.7, RP11-959I15.1, ASIC2, MEIS2, BLTP3A, RBM8B, RP11-6B19.3, OR1A1, NTSR2,
TMEM229A, TNRC18P2, POM121L4P, CST13P, RP11-29B11.5, CICP19, RP11-417B4.3, IGHVII-78-1, SERPINH1P1, RRP7A, RUFY3, TMEM235, RP11-395C3.1, HMGB3P7, HIGD1AP14, ALG1L15P, SLAMF1, RP11-810H18.1, GPR83, AC104308.2, ZAN, AC013399.3, ZNF638, REG1B, MPC1L,
AQP2, GAPDHP48, CACTIN, MAGEA10, KIR2DL2, CBFA2T2, RP11-116B19.2, RP11-492D6.3, OR2T27, DNAJB1P1, MRGPRX3, SALL4P6, OR4A42P, MTCO1P52, DPP9, RP11-457I16.4, ADAD1, RPSAP15, MAG, GAPDHP21, RPL18AP16, TMEM97P1, NR1H3, AC005722.4, CDNF,
KRTAP4-1, IL3, RP11-1360M22.2, SFPQP1, CCN6, TRAJ33, GRAMD4P6, ADCY10P1, TEX55, HNRNPA1P39, RP11-697N18.2, REPS2, GLUD1P2, DENND1C, RP13-24G8.2, GLT6D1, MUC17, BPIFB4, RPP25L, GOLGA2P4, DUSP8P1, AC010240.3, NKX2-3, RASGEF1C, SSTR4,
ATOH7, RP11-368P15.1, R3HDML, RP11-813P10.1, CRLF2, RP11-356C4.6, RFKP2, ZNF354B, TMEM107, RP11-864J10.2, PRR13P3, TRAJ25, ATP4A, TOMM40L, RP11-791G16.4, PDE4C, ULBP2, AL022345.10, RP11-216P6.2, TTBK1, SIGLEC12, CTC-295J13.3, CD2, AF196972.4, CAPN14,
OR7A1P, IGKV2D-18, HMGN1P2, OR2L2, PGA5, RP11-404G16.2, PTP4A1P3, TEX101, SCAND3, PRSS36, LIPM, SMAD4, PKNOX2, SF3B5, RP11-24M17.5, RP11-11N6.1, OR2A7, ZSCAN5B, FCGR2A, DMRTA2, ZMYND15, OR8G1, RP11-335G20.7, FKBP11, RP11-440E5.1,
AC009518.2, VRTN, RIBC1, RP13-93L13.2, STUM, SSX6P, CCDC12, NF1P12, AC005336.5, NOVA2, SNX18P9, PTP4A1P6, NKX2-6, OPN4, AC079199.2, HLA-J, CSF2RB, KCNT2, ZSCAN20, RP11-267M23.6, FOXL2, RP11-109L13.5, RP11-322D14.1, FOXF2, CTD-2200P10.1,
CLUHP3, OR7E158P, DEFA5, RP11-212D19.5, TRAJ8, SSTR5, POU2F3, RP11-402L5.2, SETP4, RP11-104G3.7, ERICH4, CTD-2160D9.1, OR51H2P, TMCO5B, IGLC6, RP11-409K20.7, ZNF274, MTCO2P9, MROH7-TTC4, RP11-100G15.7, LL22NC03-80A10.6, MUC22, MYLKP1, RP13-444K19.1, RP11-317B3.2

Transcription factor: SP8 (Sp8 transcription factor)
